Gene list: Uterine_cervix (part 3 of 4)
Species: Homo sapiens
Database: Enrichr library Jensen TISSUES
Set type: genes or proteins expressed in a tissue or cell type
Resource: http://tissues.jensenlab.org/

Genes, continued:
MIPEP MIPOL1 MIR1-1HG MIR1915HG MIR646HG MIR9-1HG MIS12 MIS18A MIS18BP1 MISO1 MISP MITD1 MIX23 MKI67 MKKS MKLN1 MKNK2 MKRN1 MKRN2 MKRN3 MKS1 MKX MLF1 MLF2 MLH1
MLIP MLLT1 MLLT11 MLLT3 MLLT6 MLPH MLST8 MLX MLXIP MLYCD MMAA MMACHC MMADHC MMEL1 MMGT1 MMP10 MMP11 MMP14 MMP15 MMP16 MMP2 MMP24 MMP25 MMP26 MMP3
MMP8 MMP9 MMRN2 MMS19 MMUT MN1 MNAT1 MND1 MNMIP1 MNS1 MOB1A MOB1B MOB2 MOB4 MOCOS MOCS1 MOCS2 MOCS3 MOGAT1 MOGAT2 MOGAT3 MOGS MOK MON1B MON2
MORC2 MORC3 MORC4 MORF4L1 MORF4L2 MORN1 MORN3 MORN4 MORN5 MOS MOSPD1 MOSPD2 MOSPD3 MOXD1 MPC1 MPDZ MPEG1 MPG MPHOSPH10 MPHOSPH6 MPHOSPH8 MPHOSPH9 MPI MPL MPND
MPO MPP3 MPP7 MPPE1 MPRIP MPST MPV17L MPZL1 MPZL2 MPZL3 MRAP MRAP2 MRAS MRC2 MRE11 MRFAP1 MRGPRD MRGPRE MRI1 MRM1 MRM3 MRNIP MROH1 MROH2A MROH2B
MROH9 MRPL1 MRPL10 MRPL11 MRPL13 MRPL14 MRPL15 MRPL16 MRPL17 MRPL18 MRPL19 MRPL2 MRPL20 MRPL21 MRPL22 MRPL23 MRPL24 MRPL27 MRPL28 MRPL3 MRPL32 MRPL35 MRPL36 MRPL37 MRPL38
MRPL39 MRPL4 MRPL40 MRPL41 MRPL42 MRPL44 MRPL45 MRPL47 MRPL48 MRPL49 MRPL50 MRPL51 MRPL52 MRPL53 MRPL54 MRPL55 MRPL57 MRPL58 MRPL9 MRPS10 MRPS11 MRPS12 MRPS14 MRPS15 MRPS16
MRPS17 MRPS18A MRPS18C MRPS2 MRPS22 MRPS23 MRPS24 MRPS25 MRPS26 MRPS27 MRPS28 MRPS30 MRPS31 MRPS33 MRPS34 MRPS35 MRPS6 MRPS7 MRPS9 MRRF MRS2 MRTFA MRTFB MRTO4 MS4A18
MS4A6A MS4A7 MS4A8 MSANTD2 MSANTD3-TMEFF1 MSH2 MSH4 MSH6 MSI1 MSI2 MSL1 MSL2 MSL3 MSLN MSMP MSN MSR1 MSRB1 MSRB3 MSS51 MST1 MST1R MSTN MSTO1 MSX1
MSX2 MT-ATP8 MT-CO1 MT-CO2 MT-CO3 MT-CYB MT-ND3 MT1A MT1H MT3 MTA1 MTA2 MTA3 MTARC2 MTBP MTCH1 MTCL1 MTCL2 MTDH MTERF1 MTERF2 MTERF3 MTERF4 MTF1 MTFMT
MTFR1L MTFR2 MTG1 MTG2 MTHFD1 MTHFD1L MTHFD2 MTHFS MTIF3 MTM1 MTMR1 MTMR10 MTMR12 MTMR3 MTMR4 MTMR8 MTNAP1 MTO1 MTPAP MTPN MTR MTRES1 MTREX MTRF1 MTRF1L
MTRR MTTP MTUS2 MTX1 MTX2 MUC1 MUC16 MUC19 MUC21 MUC4 MUC5B MUC6 MUL1 MUS81 MUSTN1 MUTYH MVB12A MVB12B MVD MVK MVP MX1 MX2 MXD1 MXI1
MXRA8 MYB MYBBP1A MYBL2 MYBPC2 MYC MYCBP MYCBPAP MYD88 MYDGF MYEF2 MYEOV MYF5 MYG1 MYH10 MYH13 MYH15 MYH6 MYH7 MYH9 MYL12A MYL12B MYL5 MYL6 MYL7
MYL9 MYLK MYLK3 MYMK MYNN MYO10 MYO15A MYO18A MYO1A MYO1B MYO1C MYO1E MYO1H MYO3B MYO5A MYO5B MYO5C MYO6 MYO7A MYO7B MYO9A MYO9B MYOCD MYOD1 MYOF
MYOG MYOM2 MYOM3 MYOZ1 MYRF MYRFL MYSM1 MYT1 MZT2A MZT2B N4BP1 N4BP2 N4BP2L1 N4BP2L2 N4BP3 NAA10 NAA15 NAA16 NAA25 NAA35 NAA38 NAA40 NAA60 NAA80 NAALAD2
NAALADL1 NAALADL2 NAB2 NABP2 NACA NACC1 NACC2 NADK NADK2 NAE1 NAF1 NAGA NAGPA NAIP NALCN NAMPT NAMPTP1 NANOS1 NANOS3 NANP NANS NAP1L1 NAP1L4 NAP1L5 NAPA
NAPB NAPEPLD NAPG NAPRT NAPSA NARS1 NARS2 NASP NAT1 NAT10 NAT16 NAT8 NAV1 NAV2 NAV3 NAXD NAXE NBAS NBEA NBEAL1 NBEAL2 NBL1 NBN NBPF11 NBPF12
NBPF14 NBPF15 NBPF20 NBPF3 NBPF4 NBPF6 NBR1 NCAM2 NCAPD2 NCAPD3 NCAPG NCAPG2 NCBP1 NCBP2 NCBP3 NCCRP1 NCF1 NCF4 NCK1 NCKAP1 NCKAP1L NCKAP5 NCKAP5L NCKIPSD NCLN
NCOA1 NCOA3 NCOA5 NCOA6 NCOA7 NCOR1 NCOR2 NCR3LG1 NCS1 NCSTN NDE1 NDEL1 NDFIP1 NDFIP2 NDNF NDOR1 NDP NDRG1 NDRG2 NDRG3 NDRG4 NDST1 NDUFA1 NDUFA12 NDUFA13
NDUFA2 NDUFA3 NDUFA5 NDUFA6 NDUFA7 NDUFA8 NDUFA9 NDUFAB1 NDUFAF1 NDUFAF2 NDUFAF3 NDUFAF4 NDUFAF6 NDUFAF7 NDUFB1 NDUFB11 NDUFB2 NDUFB3 NDUFB4 NDUFB5 NDUFB6 NDUFB7 NDUFB8 NDUFC2 NDUFS3
NDUFS4 NDUFS5 NDUFS6 NDUFV1 NDUFV2 NDUFV3 NEBL NECAB3 NECTIN1 NECTIN2 NECTIN3 NECTIN4 NEDD1 NEDD4 NEDD4L NEDD8 NEDD9 NEIL1 NEK1 NEK10 NEK3 NEK4 NEK5 NEK6 NEK8
NELFA NELFB NELFCD NELL2 NEMF NEMP1 NENF NEO1 NES NETO2 NEU4 NEURL1B NEURL4 NEUROD1 NEUROD4 NEUROG2 NEUROG3 NEXN NF1 NF2 NFAM1 NFATC2 NFATC3 NFATC4 NFE2
NFE2L1 NFE2L2 NFE2L3 NFIA NFIB NFIC NFKB1 NFKB2 NFKBIA NFKBIB NFKBID NFKBIE NFKBIZ NFRKB NFS1 NFU1 NFYA NFYB NGB NGDN NGEF NGFR NGLY1 NGRN NHEJ1
NHERF1 NHERF2 NHERF4 NHLH1 NHLRC2 NHLRC3 NHP2 NHS NHSL1 NHSL2 NHSL3 NIBAN1 NIBAN2 NIBAN3 NID1 NID2 NIF3L1 NIFK NIM1K NIN NINL NIP7 NIPA1 NIPAL3 NIPBL
NIPSNAP2 NIPSNAP3A NIPSNAP3B NISCH NIT2 NKAIN1 NKAIN4 NKAP NKAPD1 NKD1 NKPD1 NKTR NKX2-2 NKX2-8 NKX3-1 NKX3-2 NKX6-3 NLE1 NLGN1 NLK NLN NLRC4 NLRP10 NLRP11 NLRP12
NLRP13 NLRP14 NLRP2 NLRP3 NLRP4 NLRP5 NLRP6 NLRP7 NLRP9 NMB NME1 NME3 NME6 NME7 NME8 NME9 NMI NMNAT1 NMNAT2 NMNAT3 NMRAL1 NMRK1 NMS NMT1 NMT2
NMU NMUR1 NMUR2 NNMT NNT NOA1 NOAZFP NOB1 NOBOX NOC2L NODAL NOG NOL10 NOL11 NOL3 NOL4 NOL4L NOL6 NOL7 NOL8 NOLC1 NOM1 NOMO1 NOMO2 NOMO3
NONO NOP10 NOP14 NOP16 NOP2 NOP53 NOP56 NOP58 NOPCHAP1 NOS2 NOSIP NOSTRIN NOTCH1 NOTCH2NLA NOTCH3 NOTO NOTUM NOVA1 NOX1 NOX4 NOXA1 NPAP1 NPAS2 NPAS3 NPB
NPC1 NPDC1 NPEPL1 NPEPPS NPFFR1 NPFFR2 NPHP4 NPIPA1 NPIPA3 NPIPB7 NPLOC4 NPM1 NPM2 NPM3 NPPC NPR1 NPR2 NPR3 NPRL2 NPRL3 NPS NPSR1 NPTX2 NPTXR NPVF
NPY NPY1R NPY2R NPY4R NPY5R NQO1 NR1D1 NR1D2 NR1H2 NR1H3 NR1H4 NR1I3 NR2C2AP NR2F1 NR3C1 NR3C2 NR4A2 NR4A3 NR5A2 NRARP NRAS NRBF2 NRBP1 NRBP2 NRCAM
NRDE2 NREP NRF1 NRG4 NRGN NRIP1 NRIP3 NRK NRN1L NRP1 NRP2 NRROS NRSN1 NRSN2 NSA2 NSD2 NSD3 NSDHL NSF NSFL1C NSG1 NSL1 NSMAF NSMCE1 NSMCE4A
NSRP1 NSUN2 NSUN4 NSUN5 NSUN6 NSUN7 NT5C NT5C1A NT5C3A NT5C3B NT5DC2 NT5DC4 NT5E NT5M NTAN1 NTAQ1 NTF3 NTF4 NTHL1 NTMT1 NTMT2 NTN1 NTN4 NTPCR NTRK1
NTRK2 NTRK3 NUAK1 NUAK2 NUB1 NUBP1 NUBP2 NUBPL NUCB1 NUCB2 NUCKS1 NUCLEOLIN NUDC NUDCD1 NUDCD2 NUDCD3 NUDT1 NUDT12 NUDT13 NUDT14 NUDT15 NUDT16 NUDT17 NUDT18 NUDT19
NUDT2 NUDT21 NUDT22 NUDT6 NUDT7 NUDT8 NUDT9 NUFIP1 NUFIP2 NUMA1 NUMB NUMBL NUP107 NUP133 NUP153 NUP155 NUP188 NUP210 NUP214 NUP35 NUP42 NUP43 NUP50 NUP58 NUP62
NUP62CL NUP85 NUP88 NUP93 NUSAP1 NUTF2 NVL NWD1 NWD2 NXF1 NXF3 NXF5 NXN NXNL1 NXPE2 NXPE3 NXPH1 NXT2 NYAP1 NYAP2 NYNRIN OAS1 OAS2 OAS3 OASL
OAT OAZ1 OAZ2 OAZ3 OBI1 OBP2A OBSCN OBSCN-AS1 OBSL1 OCEL1 OCIAD1 OCLN OCRL OCSTAMP ODAD1 ODC1 ODF1 ODF2L ODR4 OFCC1 OFD1 OGDH OGFOD1 OGFOD2 OGFOD3
OGFR OGFRL1 OGG1 OGT OIT3 OLA1 OLAH OLFM1 OLFML2A OLFML2B OLFML3 OLIG2 OLIG3 OLR1 OMA1 OOSP1 OPA1 OPA3 OPHN1 OPN3 OPRK1 OPTC OPTN OR10AD1 OR10D3
OR10G3 OR10J3 OR10Q1 OR10R2 OR10S1 OR10X1 OR11H4 OR13C3 OR13D1 OR1Q1 OR2AE1 OR2D3 OR2K2 OR2M4 OR2W3 OR2Z1 OR4C15 OR4C3 OR4K1 OR4K15 OR4M1 OR4M2 OR4X2 OR51E1 OR51G1
OR51J1 OR51M1 OR51Q1 OR51T1 OR52D1 OR56B1 OR5A2 OR5L1 OR5L2 OR5T2 OR5T3 OR5V1 OR6B1 OR6K3 OR6M1 OR6P1 OR6T1 OR7C2 OR8K1 OR8S1 OR8U3 OR9K2 ORAI1 ORAI3 ORC1
ORC3 ORC4 ORC5 ORC6 ORM1 ORM2 OS9 OSBP OSBP2 OSBPL11 OSBPL1A OSBPL2 OSBPL5 OSBPL8 OSBPL9 OSCP1 OSER1 OSGEP OSGEPL1 OSGIN1 OSGIN2 OSM OSMR OSTF1 OSTM1
OSTN OTOA OTOF OTOGL OTOP1 OTOP2 OTOP3 OTP OTUB1 OTUB2 OTUD1 OTUD3 OTUD4 OTUD5 OTUD6A OTUD6B OTUD7A OTUD7B OTULIN OVCH1 OVOL1 OXA1L OXCT1 OXCT2 OXER1
OXR1 OXSM OXSR1 OXTR P2RX1 P2RX2 P2RX3 P2RX4 P2RX5 P2RX6 P2RX7 P2RY1 P2RY10 P2RY11 P2RY14 P2RY2 P2RY6 P3H1 P3H2 P3H4 P4HA1 P4HA2 P4HA3 P4HB P4HTM
PA2G4 PAAF1 PABIR1 PABIR2 PABPC1 PABPC3 PABPC4 PABPC5 PABPN1 PABPN1L PACC1 PACS1 PACS2 PACSIN1 PACSIN3 PADI1 PADI3 PAF1 PAFAH1B1 PAFAH1B2 PAFAH1B3 PAFAH2 PAG1 PAGE3 PAGR1
PAICS PAIP2 PAK1 PAK1IP1 PAK2 PAK4 PAK6 PALB2 PALD1 PALM PALM3 PALMD PALS1 PALS2 PAM PAN3 PANK2 PANK4 PAOX PAPLN PAPOLA PAPOLB PAPSS1 PAQR9 PARD6A
PARD6B PARK7 PARL PARM1 PARN PARP1 PARP10 PARP12 PARP14 PARP16 PARP2 PARP4 PARP6 PARPBP PARS2 PARVA PARVG PASD1 PASK PATL1 PATZ1 PAWR PAX2 PAX3 PAX4
PAX6 PAX9 PAXBP1 PAXIP1 PAXX PBDC1 PBK PBLD PBRM1 PBX1 PBX3 PBX4 PBXIP1 PC PCARE PCBD2 PCBP1 PCBP2 PCBP3 PCCA PCCB PCDH1 PCDH11X PCDH11Y PCDH12
PCDH17 PCDH18 PCDH19 PCDH7 PCDH8 PCDHAC2 PCDHB1 PCDHB10 PCDHB11 PCDHB12 PCDHB14 PCDHB15 PCDHB16 PCDHB4 PCDHB5 PCDHB6 PCDHB7 PCDHB8 PCDHGC4 PCF11 PCGF1 PCGF3 PCGF5 PCIF1 PCK1
PCK2 PCLO PCM1 PCMT1 PCMTD1 PCNA PCNP PCNT PCNX2 PCNX4 PCOLCE2 PCP4 PCSK1 PCSK2 PCSK4 PCSK6 PCSK7 PCTP PCYOX1 PCYOX1L PCYT1A PCYT2 PDAP1 PDCD1 PDCD10
PDCD11 PDCD1LG2 PDCD2 PDCD2L PDCD4 PDCD6 PDCD6IP PDCD7 PDCL PDCL2 PDCL3 PDE11A PDE12 PDE1A PDE1B PDE1C PDE2A PDE3B PDE4B PDE4D PDE4DIP PDE5A PDE6D PDE8A PDGFA
PDGFB PDGFC PDHA1 PDHA2 PDHB PDHX PDIA3 PDIA4 PDIA5 PDIA6 PDK1 PDK2 PDK3 PDK4 PDLIM1 PDLIM4 PDLIM5 PDP1 PDP2 PDPK1 PDPN PDPR PDS5A PDS5B PDSS1
PDSS2 PDXDC1 PDXK PDXP PDZD11 PDZD2 PDZD8 PDZD9 PDZK1 PDZK1IP1 PDZRN3 PDZRN4 PEA15 PEAK1 PEAK3 PEAR1 PEBP1 PEBP4 PECR PEDS1 PEG3 PELI1 PELI2 PELI3 PELO
PELP1 PEMT PENK PER3 PERM1 PERP PES1 PEX1 PEX11A PEX11B PEX13 PEX14 PEX16 PEX19 PEX2 PEX26 PEX3 PEX39 PEX5 PEX6 PEX7 PFAS PFDN1 PFDN2 PFDN4
PFDN5 PFKFB3 PFKL PFKM PFKP PFN1 PFN2 PGAM1 PGAM2 PGAM4 PGAP2 PGAP3 PGAP4 PGAP6 PGBD2 PGBD3 PGBD4 PGD PGF PGGHG PGGT1B PGK1 PGLS PGLYRP2 PGLYRP4
PGM1 PGM2 PGM3 PGP PGPEP1 PGPEP1L PGR PGRMC1 PGRMC2 PGS1 PHACTR1 PHACTR2 PHACTR3 PHACTR4 PHAF1 PHB1 PHB2 PHC1 PHC2 PHC3 PHEX PHF10 PHF11 PHF12 PHF14
PHF19 PHF2 PHF20 PHF20L1 PHF21A PHF23 PHF3 PHF5A PHF6 PHF7 PHF8 PHGDH PHIP PHKA1 PHKA2 PHLDA1 PHLDA2 PHLDA3 PHLDB1 PHLDB3 PHLPP2 PHOSPHO2 PHPT1 PHRF1 PHTF2
PHYH PHYKPL PI15 PI16 PI3 PI4K2B PI4KB PIAS1 PIAS4 PICALM PICK1 PIDD1 PIERCE1 PIF1 PIGA PIGB PIGC PIGH PIGK PIGN PIGQ PIGR PIGT PIGU PIGX
PIGZ PIH1D1 PIH1D2 PIK3C2A PIK3C2B PIK3C3 PIK3CA PIK3CB PIK3IP1 PIK3R1 PIK3R3 PIK3R4 PIK3R5 PIKFYVE PILRA PIMREG PIN1 PIN4 PINK1 PIP4K2C PIP4P1 PIP4P2 PIP5K1A PIP5K1B PIP5K1C
PIPOX PIR PISD PITHD1 PITPNB PITPNC1 PITPNM1 PITPNM2 PITRM1 PITX1 PIWIL1 PIWIL3 PIWIL4 PJA1 PJA2 PKD1 PKD1L1 PKD1L1-AS1 PKD2 PKD2L1 PKD2L2 PKDCC PKDREJ PKHD1 PKHD1L1
PKIA PKIB PKIG PKM PKMYT1 PKN1 PKN2 PKNOX1 PKNOX2 PKP1 PKP3 PKP4 PLA1A PLA2G10 PLA2G15 PLA2G1B PLA2G2A PLA2G2D PLA2G3 PLA2G4A PLA2G4C PLA2G4D PLA2G4E PLA2G5 PLA2G6
PLA2R1 PLAA PLAAT1 PLAAT2 PLAAT3 PLAAT4 PLAAT5 PLAC8 PLAC9 PLAGL2 PLAT PLB1 PLBD2 PLCB1 PLCB2 PLCB3 PLCD1 PLCD3 PLCE1 PLCG1 PLCG2 PLCH1 PLCL1 PLCL2 PLCXD1
PLCXD2 PLCXD3 PLD1 PLD2 PLD3 PLD4 PLD5 PLD6 PLEC PLEK2 PLEKHA1 PLEKHA2 PLEKHA4 PLEKHA5 PLEKHA7 PLEKHD1 PLEKHF1 PLEKHF2 PLEKHG1 PLEKHG2 PLEKHG3 PLEKHG4 PLEKHG5 PLEKHJ1 PLEKHM2
PLEKHM3 PLEKHS1 PLET1 PLG PLGRKT PLIN3 PLK1 PLK2 PLK3 PLK4 PLK5 PLLP PLOD1 PLOD2 PLP2 PLPBP PLPP2 PLPP3 PLPP4 PLPP6 PLPPR2 PLPPR3 PLPPR5 PLRG1 PLS1
PLS3 PLSCR5 PLTP PLXDC1 PLXDC2 PLXNA1 PLXNA2 PLXNB1 PLXNB2 PLXND1 PM20D2 PMCH PMFBP1 PML PMM1 PMM2 PMPCA PMPCB PMS1 PMS2 PMVK PNCK PNISR PNKD PNKP
PNLDC1 PNLIPRP3 PNMA1 PNMA3 PNMA6A PNMA8A PNMA8B PNN PNOC PNP PNPLA1 PNPLA4 PNPLA5 PNPLA6 PNPLA7 PNPLA8 PNPO PNPT1 PNRC1 PNRC2 POC1A POC1B POC5 PODN PODNL1
PODXL PODXL2 POF1B POFUT1 POFUT2 POFUT3 POFUT4 POGK POGLUT2 POGZ POLA1 POLA2 POLB POLD1 POLD2 POLD3 POLE2 POLE3 POLG POLH POLQ POLR1A POLR1B POLR1D POLR1E
POLR1F POLR1G POLR2A POLR2B POLR2C POLR2D POLR2F POLR2G POLR2H POLR2I POLR3A POLR3B POLR3C POLR3E POLR3F POLR3G POLR3GL POLR3H POLR3K POLRMT POM121 POM121C POM121L12 POM121L2 POM121L7P
POMGNT1 POMK POMP POMT2 POMZP3 PON1 PON2 PON3 POP4 POP5 POP7 POPDC1 POPDC3 POR PORCN POSTN POTEB POTEC POTEE POTEF POTEG POTEH POTEI POTEJ POU1F1
POU2AF2 POU2F1 POU2F3 POU3F4 POU4F3 POU6F1 POU6F2 PP13004 PP2D1 PPA1 PPA2 PPARD PPARG PPAT PPCDC PPCS PPDPF PPDPFL PPEF1 PPEF2 PPFIA1 PPFIA2 PPFIA3 PPFIBP1 PPFIBP2
PPHLN1 PPIA PPIAL4G PPIB PPIC PPIE PPIF PPIG PPIH PPIL2 PPIL3 PPIL4 PPIP5K1 PPIP5K2 PPL PPM1A PPM1B PPM1D PPM1E PPM1F PPM1G PPM1H PPM1J PPM1K PPM1M
PPM1N PPME1 PPOX PPP1CA PPP1CB PPP1CC PPP1R12C PPP1R13B PPP1R13L PPP1R14B PPP1R14D PPP1R15A PPP1R1B PPP1R2 PPP1R21 PPP1R26 PPP1R27 PPP1R35 PPP1R36 PPP1R37 PPP1R3B PPP1R3C PPP1R3D PPP1R3E PPP1R3F
PPP1R42 PPP1R7 PPP1R8 PPP1R9A PPP2CA PPP2CB PPP2R1A PPP2R1B PPP2R2A PPP2R2B PPP2R2C PPP2R2D PPP2R3A PPP2R3C PPP2R5C PPP2R5D PPP2R5E PPP3CA PPP3CB PPP3CC PPP3R2 PPP4C PPP4R1 PPP4R1L PPP4R2
PPP4R3A PPP4R3B PPP5C PPP6C PPP6R1 PPP6R2 PPP6R3 PPRC1 PPT1 PPTC7 PPWD1 PQBP1 PRAF2 PRAG1 PRAME PRAMEF12 PRAMEF7 PRAMEF8 PRC1 PRCC PRDM1 PRDM10 PRDM11 PRDM14 PRDM15
PRDM2 PRDM4 PRDM5 PRDM6 PRDM8 PRDX1 PRDX2 PRDX3 PRDX4 PRDX5 PRDX6 PREB PRELID1 PRELID2 PRELID3B PREP PREPL PREX1 PREX2 PRG4 PRICKLE2 PRICKLE3 PRICKLE4 PRIM1 PRIMA1
PRIMPOL PRKAA1 PRKAB1 PRKAB2 PRKACA PRKACB PRKACG PRKAG1 PRKAG2 PRKAR1A PRKAR1B PRKAR2A PRKCA PRKCB PRKCD PRKCE PRKCH PRKCI PRKCSH PRKCZ PRKD1 PRKG1 PRKG2 PRKN PRKRA
PRKRIP1 PRKX PRM1 PRMT1 PRMT2 PRMT3 PRMT5 PRMT6 PRMT7 PRMT8 PRNT PROC PROCA1 PROCR PRODH PROKR1 PROKR2 PROM1 PROM2 PRORP PROS1 PROSER1 PROSER2 PROSER3 PROX2
PROZ PRP4K PRPF18 PRPF19 PRPF3 PRPF31 PRPF38A PRPF38B PRPF39 PRPF4 PRPF40A PRPF40B PRPF6 PRPF8 PRPS1 PRPSAP2 PRR11 PRR12 PRR14 PRR15 PRR15L PRR16 PRR22 PRR23E PRR25
PRR29 PRR33 PRR7 PRR9 PRRC1 PRRC2A PRRC2B PRRC2C PRRG2 PRRG4 PRRT3 PRRT4 PRRX1 PRRX2 PRSS12 PRSS23 PRSS27 PRSS33 PRSS36 PRSS38 PRSS48 PRSS50 PRSS53 PRSS54 PRSS57
PRTG PRUNE1 PRUNE2 PRXL2B PSAP PSAPL1 PSAT1 PSD4 PSEN1 PSENEN PSIP1 PSKH1 PSKH2 PSMA1 PSMA2 PSMA3 PSMA4 PSMA5 PSMA6 PSMA7 PSMA8 PSMB1 PSMB10 PSMB11 PSMB2
PSMB3 PSMB4 PSMB5 PSMB6 PSMB7 PSMC1 PSMC2 PSMC3 PSMC4 PSMC5 PSMC6 PSMD1 PSMD10 PSMD11 PSMD12 PSMD13 PSMD14 PSMD2 PSMD3 PSMD4 PSMD5 PSMD6 PSMD7 PSMD8 PSMD9
PSME3 PSME3IP1 PSME4 PSMF1 PSMG2 PSMG3 PSPC1 PSPH PSTK PSTPIP2 PTAFR PTAR1 PTBP1 PTCD3 PTCH1 PTCH2 PTCHD1 PTCHD4 PTDSS2 PTEN PTER PTF1A PTGDS PTGER3 PTGER4
PTGES2 PTGES3 PTGES3L-AARSD1 PTGFRN PTGIS PTGR1 PTGR2 PTGR3 PTGS1 PTGS2 PTH1R PTHLH PTK2 PTK2B PTK6 PTK7 PTMA PTMS PTP4A1 PTP4A2 PTPA PTPDC1 PTPMT1 PTPN1 PTPN11
PTPN12 PTPN13 PTPN14 PTPN18 PTPN2 PTPN20 PTPN21 PTPN22 PTPN23 PTPN3 PTPN4 PTPN6 PTPN9 PTPRA PTPRD PTPRE PTPRF PTPRH PTPRJ PTPRK PTPRM PTPRN2 PTPRQ PTPRR PTPRT
PTPRU PTPRZ1 PTRH1 PTRH2 PTRHD1 PTS PTTG1 PTTG1IP PUF60 PUM1 PUM2 PUM3 PURB PURG PUS1 PUS10 PUS7 PUS7L PUSL1 PVR PVRIG PWP2 PWWP3B PXDN PXDNL
PXK PXMP4 PXN PXT1 PXYLP1 PYCARD PYCR1 PYGB PYGL PYGO1 PYGO2 PYHIN1 PYM1 PYROXD1 PYROXD2 PYURF PZP Q1AN28 Q5VXX5 Q6ZP70 Q6ZRK0 Q6ZRL6 Q6ZUH9 Q86TS6 Q86VG7
Q8NAS8 Q8NAX6 Q9H388 Q9H3C3 Q9P1D0 Q9P1G6 Q9P1L5 QARS QNG1 QPCT QPRT QRFP QRFPR QRICH1 QRICH2 QRSL1 QSER1 QSOX1 QSOX2 QTGAL QTMAN QTRT1 QTRT2 R3HCC1 R3HCC1L
R3HDM2 R3HDM4 RAB10 RAB11A RAB11FIP1 RAB11FIP2 RAB11FIP3 RAB12 RAB14 RAB15 RAB18 RAB19 RAB1A RAB1B RAB21 RAB22A RAB23 RAB25 RAB26 RAB27B RAB28 RAB29 RAB2A RAB2B RAB30
RAB31 RAB34 RAB35 RAB39B RAB3D RAB3GAP1 RAB3GAP2 RAB3IP RAB41 RAB4A RAB5A RAB5B RAB5C RAB6A RAB6B RAB6C RAB7A RAB9A RAB9B RABAC1 RABEP1 RABEP2 RABEPK RABGGTA RABGGTB
RABIF RABL2A RABL3 RABL6 RAC1 RAC2 RAC3 RACGAP1 RACK1 RAD1 RAD17 RAD18 RAD21 RAD21L1 RAD23A RAD23B RAD50 RAD51 RAD51AP1 RAD51AP2 RAD51B RAD54B RAD54L RAD9A RADX
RAE1 RAET1E RAF1 RAG2 RAI14 RALA RALB RALBP1 RALGAPA1 RALGAPA2 RALGAPB RALGDS RALGPS2 RALY RAMAC RAN RANBP1 RANBP17 RANBP2 RANBP3 RANBP3L RANBP6 RANBP9 RANGAP1 RANGRF
RAP1A RAP1GAP RAP1GAP2 RAP1GDS1 RAP2A RAPGEF3 RAPGEF4 RAPGEF5 RAPH1 RAPSN RARB RARG RARRES1 RARS1 RARS2 RASA1 RASA3 RASAL1 RASAL2 RASD1 RASEF RASGEF1A RASGEF1B RASGEF1C RASGRF1
RASGRF2 RASL11A RASSF1 RASSF2 RASSF3 RASSF4 RASSF6 RASSF8 RAVER1 RAVER2 RB1 RB1CC1 RBBP4 RBBP5 RBBP6 RBBP7 RBBP8 RBBP8NL RBCK1 RBFA RBKS RBL1 RBL2 RBM10 RBM12
RBM12B RBM14 RBM15 RBM17 RBM18 RBM19 RBM20 RBM22 RBM23 RBM25 RBM26 RBM27 RBM28 RBM3 RBM33 RBM34 RBM38 RBM39 RBM41 RBM42 RBM46 RBM47 RBM48 RBM4B RBM5
RBM6 RBM7 RBM8A RBMS1 RBMS2 RBMS3 RBMX RBMX2 RBMXL1 RBP1 RBP4 RBP5 RBP7 RBPMS RBSN RC3H1 RC3H2 RCAN1 RCAN2 RCBTB2 RCC1 RCC1L RCC2 RCCD1 RCN1
RCN3 RCOR1 RCOR2 RCOR3 RDH11 RDH13 RDH14 RDM1 RDX REC114 REC8 RECK RECQL RECQL5 REDIC1 REEP1 REEP2 REEP5 REEP6 REL RELA RELB RELCH RELL1 REM1
REN REP15 REPIN1 REPS1 RER1 RERE RERGL RESF1 RESP18 REST RET RETNLB RETREG3 RETSAT REV1 REX1BD REXO1 REXO1L11P REXO2 REXO4 RFC1 RFC2 RFC3 RFC4 RFC5
RFESD RFFL RFK RFNG RFPL4A RFX1 RFX3 RFX5 RFX7 RFXANK RGCC RGL1 RGL3 RGL4 RGMA RGP1 RGPD1 RGPD3 RGPD4 RGPD6 RGPD8 RGS10 RGS11 RGS13 RGS14
RGS16 RGS17 RGS18 RGS19 RGS22 RGS3 RGS4 RGS5 RGS6 RGS7 RGS7BP RGS9BP RHBDD1 RHBDD2 RHBDD3 RHBDF2 RHBDL1 RHBDL2 RHBG RHCG RHEB RHEBL1 RHEX RHOA RHOBTB1
RHOBTB3 RHOD RHOG RHOH RHOJ RHOT1 RHOT2 RHOU RHOXF1 RHPN1 RHPN2 RIC1 RIC3 RIC8A RIC8B RICTOR RIF1 RIGI RIIAD1 RILP RILPL1 RILPL2 RIMBP2 RIMKLA RIMKLB
RIMOC1 RIMS1 RIMS2 RIMS4 RIN1 RIN2 RINL RIOK1 RIOK2 RIOK3 RIOX2 RIPK1 RIPK2 RIPK3 RIPOR3 RIPPLY1 RIPPLY3 RIT1 RITA1 RLIG1 RLIM RLN3 RMDN2 RMDN3 RMI1
RMI2 RMND1 RMND5B RNASE10 RNASE11 RNASE7 RNASE9 RNASEH2B RNASEK RNASEK-C17orf49 RNASEL RNF10 RNF11 RNF111 RNF112 RNF113A RNF113B RNF114 RNF115 RNF121 RNF122 RNF125 RNF126 RNF128 RNF13
RNF130 RNF133 RNF135 RNF138 RNF14 RNF141 RNF145 RNF146 RNF148 RNF149 RNF150 RNF151 RNF152 RNF157 RNF166 RNF167 RNF17 RNF170 RNF175 RNF180 RNF181 RNF186 RNF187 RNF19A RNF19B
RNF20 RNF207 RNF213 RNF214 RNF215 RNF216 RNF217 RNF222 RNF24 RNF26 RNF31 RNF32 RNF32-DT RNF38 RNF4 RNF40 RNF41 RNF43 RNF44 RNF5 RNF6 RNF7 RNF8 RNFT1 RNFT2
RNGTT RNH1 RNMT RNPEP RNPEPL1 ROBO1 ROBO2 ROBO3 ROCK1 ROCK2 ROGDI ROMO1 ROPN1 ROPN1B ROPN1L ROR2 RORA RORB RP1-241P17 RP2 RP9 RPA1 RPA2 RPA3 RPAIN
RPAP1 RPAP2 RPAP3 RPE RPF1 RPF2 RPGR RPGRIP1 RPGRIP1L RPH3AL RPIA RPL10 RPL10A RPL10L RPL11 RPL12 RPL13 RPL13A RPL14 RPL15 RPL17-C18orf32 RPL18 RPL18A RPL19 RPL21
RPL22 RPL23 RPL23A RPL24 RPL26 RPL26L1 RPL27 RPL27A RPL28 RPL29 RPL3 RPL30 RPL31 RPL32 RPL34 RPL35 RPL35A RPL36 RPL37 RPL37A RPL38 RPL39L RPL4 RPL41 RPL5
RPL6 RPL7 RPL7A RPL8 RPL9 RPLP0 RPLP1 RPLP2 RPN1 RPN2 RPP14 RPP25 RPP25L RPP30 RPP38 RPP40 RPRD1A RPRML RPS10 RPS11 RPS12 RPS14 RPS15 RPS15A RPS16
RPS17 RPS19BP1 RPS2 RPS20 RPS21 RPS23 RPS24 RPS25 RPS26 RPS27 RPS27A RPS28 RPS29 RPS3 RPS3A RPS4X RPS4Y1 RPS4Y2 RPS5 RPS6 RPS6KA1 RPS6KA2 RPS6KA3 RPS6KA4 RPS6KA5
RPS6KA6 RPS6KB1 RPS6KB2 RPS6KL1 RPS7 RPS8 RPS9 RPSA RPSA2 RPTOR RPUSD1 RPUSD2 RPUSD3 RPUSD4 RRAD RRAGA RRAGB RRAGC RRAS RRAS2 RRBP1 RREB1 RRH RRM1 RRM2
RRM2B RRN3 RRP15 RRP1B RRP36 RRP7A RRP8 RRP9 RRS1 RSBN1 RSBN1L RSF1 RSKR RSL1D1 RSL24D1 RSPH1 RSPH14 RSPH3 RSPH4A RSPH9 RSPO1 RSPO2 RSPO3 RSPRY1 RSRC1
RSRC2 RSRP1 RTBDN RTCA RTCB RTKN RTKN2 RTL10 RTL3 RTL4 RTL6 RTL9 RTN1 RTN3 RTN4IP1 RTN4R RTN4RL1 RTN4RL2 RTP2 RTP3 RTP4 RTP5 RTRAF RTTN RUBCN
RUBCNL RUFY1 RUFY2 RUFY3 RUFY4 RUNDC1 RUNDC3A RUNX1 RUNX2 RUNX3 RUSC1 RUSC2 RUSF1 RUVBL1 RUVBL2 RWDD1 RWDD2A RWDD4 RXFP1 RXFP3 RXRA RXRB RXRG RYBP RYK
RYR2 RYR3 S100A1 S100A10 S100A11 S100A13 S100A14 S100A16 S100A2 S100A4 S100A6 S100A7 S100A7A S100A8 S100A9 S100B S100P S100PBP S100Z S1PR1 S1PR3 SAA4 SAAL1 SAC3D1 SACK1A
SACK1B SACK1C SACK1E SACK1G SACK1H SACM1L SAE1 SAFB SAFB2 SALL1 SAMD1 SAMD10 SAMD11 SAMD12 SAMD13 SAMD14 SAMD15 SAMD3 SAMD4A SAMD4B SAMD5 SAMD7 SAMD9 SAMD9L SAMHD1
SAMM50 SANBR SAP18 SAP30 SAP30BP SAR1A SAR1B SARDH SARNP SARS1 SARS2 SART1 SART3 SASH1 SASH3 SASS6 SAT1 SATB2 SAV1 SAXO1 SAXO2 SAXO5 SAXO6 SAYSD1 SBDS
SBF1 SBF2 SBNO1 SBNO2 SBSPON SCAF1 SCAF11 SCAF4 SCAF8 SCAI SCAMP2 SCAMP3 SCAMP4 SCAND1 SCAND3 SCAP SCAPER SCARA3 SCARB1 SCARB2 SCARF1 SCARF2 SCD SCD5 SCEL
SCFD1 SCFD2 SCG2 SCG3 SCGB1D2 SCGB1D4 SCGB2A1 SCGB2A2 SCGB2B2 SCIMP SCIN SCLT1 SCLY SCMH1 SCML1 SCML2 SCN1A SCN2B SCN3A SCN3B SCN4B SCN7A SCN9A SCNM1 SCNN1A
SCNN1B SCNN1D SCO1 SCO2 SCP2 SCP2D1 SCP2D1-AS1 SCPEP1 SCRG1 SCRIB SCRN2 SCRN3 SCRT1 SCTR SCUBE1 SCUBE2 SCUBE3 SCYL2 SDC1 SDC2 SDC3 SDC4 SDCBP SDCCAG8 SDE2
SDF2L1 SDF4 SDHA SDHAF2 SDHAF3 SDHAF4 SDHB SDHD SDK1 SDR16C5 SDR39U1 SDR42E1 SDR9C7 SDS SDSL SEBOX SEC13 SEC14L1 SEC14L5 SEC16A SEC16B SEC22A SEC23B SEC23IP SEC24B
SEC24C SEC24D SEC31A SEC31B SEC61A1 SEC61B SEC62 SEC63 SECISBP2 SECISBP2L SECTM1 SEL1L SEL1L3 SELENBP1 SELENOH SELENOM SELENON SELENOS SEM1 SEMA3A SEMA3C SEMA3E SEMA3F SEMA4B SEMA4C
SEMA4D SEMA5A SEMA5B SEMA6A SEMA6B SEMA6D SEMA7A SEMG2 SENP1 SENP2 SENP3 SENP6 SENP7 SENP8 SEPHS1 SEPHS2 SEPTIN10 SEPTIN12 SEPTIN14 SEPTIN2 SEPTIN4 SEPTIN7 SEPTIN9 SERAC1 SERBP1
SERF2 SERGEF SERINC1 SERINC2 SERINC4 SERINC5 SERP1 SERP2 SERPINA1 SERPINA3 SERPINA4 SERPINA7 SERPINB12 SERPINB13 SERPINB3 SERPINB4 SERPINB5 SERPINB6 SERPINB8 SERPINB9 SERPINC1 SERPIND1 SERPINE1 SERPINE2 SERPINF1
